# colon carcinoma

Organism: Homo sapiens
Source: Alliance of Genome Resources disease annotations
Evidence codes: IAGP association of genotype and phenotype; IDA direct assay; IEA electronic annotation; IEP expression pattern; IMP mutant phenotype

A colon cancer that has material basis in abnormally proliferating cells derives from epithelial cells.

Associated genes (27):
- AXIN2 (axin 2): marker, IEP PMID:11809809
- BRAF (B-Raf proto-oncogene, serine/threonine kinase): implicated, IMP PMID:22319199
- CALR (calreticulin): implicated, IMP PMID:9858521
- CRKL (CRK like proto-oncogene, adaptor protein): marker, IEP PMID:16391854
- CXCL5 (C-X-C motif chemokine ligand 5): implicated via orthology, IEA based on Cxcl6 (Rno)
- CXCL6 (C-X-C motif chemokine ligand 6): implicated via orthology, IEA based on Cxcl6 (Rno)
- EFNB2 (ephrin B2): implicated, IMP PMID:15083195
- FLT3LG (fms related receptor tyrosine kinase 3 ligand): implicated, IMP PMID:10842197
- FOXA1 (forkhead box A1): marker, IEP PMID:33296605
- FUT1 (fucosyltransferase 1 (H blood group)): implicated via orthology, IEA based on Fut1 (Rno)
- FUT2 (fucosyltransferase 2 (H blood group)): implicated via orthology, IEA based on Fut2 (Rno)
- HLA-DQA1 (major histocompatibility complex, class II, DQ alpha 1): implicated, IAGP PMID:11972882
- HPGD (15-hydroxyprostaglandin dehydrogenase): implicated, IMP PMID:19494278
- IGF2R (insulin like growth factor 2 receptor): marker, IEP PMID:29940770
- KMT2D (lysine methyltransferase 2D): marker, IEP PMID:20433758
- PRF1 (perforin 1): implicated via orthology, IEA based on Prf1 (Rno)
- SLCO1B3 (solute carrier organic anion transporter family member 1B3): marker, IEP PMID:19074900
- SRC (SRC proto-oncogene, non-receptor tyrosine kinase): marker, IEP PMID:2436227
- TGFB1 (transforming growth factor beta 1): marker, IEP PMID:11166150
- TGFB2 (transforming growth factor beta 2): marker, IEP PMID:11166150
- TLR3 (toll like receptor 3): marker, IEP PMID:23467704
- TNFRSF17 (TNF receptor superfamily member 17): implicated, IDA PMID:11104810
- TNFRSF1A (TNF receptor superfamily member 1A): marker, IEP PMID:1655258
- TNFRSF1B (TNF receptor superfamily member 1B): marker, IEP PMID:1655258
- TYMS (thymidylate synthetase): implicated, IMP PMID:17848948
- UBA52 (ubiquitin A-52 residue ribosomal protein fusion product 1): marker, IEP PMID:8541345
- VEGFA (vascular endothelial growth factor A): implicated, IDA PMID:18657413

Further genes annotated to more specific terms (54):
- ABHD5 (abhydrolase domain containing 5, lysophosphatidic acid acyltransferase)
- CA12 (carbonic anhydrase 12)
- MYD88 (MYD88 innate immune signal transduction adaptor)
- NOS2 (nitric oxide synthase 2)
- GSTK1 (glutathione S-transferase kappa 1)
- SRSF5 (serine and arginine rich splicing factor 5)
- ANXA7 (annexin A7)
- GSTO1 (glutathione S-transferase omega 1)
- BAX (BCL2 associated X, apoptosis regulator)
- PIK3R3 (phosphoinositide-3-kinase regulatory subunit 3)
- GATA1 (GATA binding protein 1)
- MAPK3 (mitogen-activated protein kinase 3)
- VEGFC (vascular endothelial growth factor C)
- CTNNB1 (catenin beta 1)
- PIK3CA (phosphatidylinositol-4,5-bisphosphate 3-kinase catalytic subunit alpha)
- MAP2K7 (mitogen-activated protein kinase kinase 7)
- FOSL1 (FOS like 1, AP-1 transcription factor subunit)
- TET2 (tet methylcytosine dioxygenase 2)
- MMP9 (matrix metallopeptidase 9)
- MIR155 (microRNA 155)
- CHD4 (chromodomain helicase DNA binding protein 4)
- MIR645 (microRNA 645)
- GSTP1 (glutathione S-transferase pi 1)
- PCSK5 (proprotein convertase subtilisin/kexin type 5)
- KDM6A (lysine demethylase 6A)
- CYP24A1 (cytochrome P450 family 24 subfamily A member 1)
- MGMT (O-6-methylguanine-DNA methyltransferase)
- APC (APC regulator of Wnt signaling pathway)
- SRSF6 (serine and arginine rich splicing factor 6)
- RNASET2 (ribonuclease T2)
- MMP2 (matrix metallopeptidase 2)
- CSF1R (colony stimulating factor 1 receptor)
- DAXX (death domain associated protein)
- STAT1 (signal transducer and activator of transcription 1)
- MAPK1 (mitogen-activated protein kinase 1)
- PFAS (phosphoribosylformylglycinamidine synthase)
- SLC67A1 (solute carrier family 67 member 1)
- SMC2 (structural maintenance of chromosomes 2)
- RUNX1 (RUNX family transcription factor 1)
- FECH (ferrochelatase)
- STAT6 (signal transducer and activator of transcription 6)
- RAC1 (Rac family small GTPase 1)
- LOX (lysyl oxidase)
- UBR5 (ubiquitin protein ligase E3 component n-recognin 5)
- GSTT1 (glutathione S-transferase theta 1)
- STAT5A (signal transducer and activator of transcription 5A)
- BCL2 (BCL2 apoptosis regulator)
- EEF2 (eukaryotic translation elongation factor 2)
- STAT5B (signal transducer and activator of transcription 5B)
- SRSF4 (serine and arginine rich splicing factor 4)
- FOSL2 (FOS like 2, AP-1 transcription factor subunit)
- JAK2 (Janus kinase 2)
- STAT3 (signal transducer and activator of transcription 3)
- HMGB1 (high mobility group box 1)

Identifier: DOID:1520
Synonyms: carcinoma of colon; colonic carcinoma
Parent terms: is a colon cancer; is a carcinoma
Child terms with annotated genes: colon adenocarcinoma (57)
